Transcription factor: LIMD1 (LIM domain containing 1)
Species: Homo sapiens
Database: TFLink, small- and large-scale evidence

Targets (1):
HIF1A
